TFEC (transcription factor EC)
Homo sapiens, ChEA3 tissue library, endocrine glands

Content: genes co-expressed with the factor in samples of this tissue

Co-expressed genes (300):
LCP2, PIK3AP1, ITGAM, IL10RA, FPR3, CSF2RB, FYB1, HCLS1, ARHGAP30, NOD2, SLCO2B1, ITGB2, F13A1, P2RY12, HCK, DOCK2, TLR8, RASAL3, PTPRC, SELPLG, CORO1A, GBP5, BTN3A1, CSF1R, LIPA,
RASSF2, MRC1, NLRC5, CYBB, PIK3R5, SAMHD1, SELENOP, XCL1, TLR1, C3AR1, MFNG, AOAH, MAP3K8, IL2RB, SLAMF8, ARHGAP15, GPSM3, UBASH3A, ARHGAP45, C1S, SLAMF1, HLA-DRA, IKZF1, SEMA4D, PECAM1,
HLA-DPA1, LUM, CXCL11, MARCO, WAS, BTK, STAT5B, ZAP70, SAMSN1, SLC9A9, FCGR2C, JAK2, XCL2, NCF1C, CD37, CD69, LAPTM5, C1R, SPNS3, TNFRSF1B, TAP1, CD14, LCP1, ACSL5, TRBC1,
DPEP2, SIT1, FGR, ATP8B4, DOK3, FERMT3, CNST, BIN2, HLA-DPB1, UBD, MS4A14, NCKAP1L, STAT5A, CST7, BTN3A3, ADCY7, TLR4, CD3D, CTLA4, MS4A4A, PLCB2, RASGRP2, TIGIT, RP11-1094M14.8, IL2RG,
PTGDR, IRAG2, APOL3, HLA-E, GIMAP6, TRGC1, CD79B, TMC8, STOM, ITGA4, MYO1F, CD8A, CD40LG, IGHJ3P, RP11-686D22.10, CXCL9, HLA-F, TRBJ1-5, HLA-W, GNA15, IL16, RP11-301A5.2, ADORA3, CTSS, CD2,
TBXAS1, JAK3, CTSC, RP11-493L12.6, P2RY10, CCR2, CD163, NCR3, A2M, SLAMF6, CTB-133G6.1, TRBJ1-6, ATP2A3, GPR174, MPEG1, HLA-DOA, PRKCB, GZMA, KLRB1, ADAMTS2, DPYSL2, WIPF1, TRGC2, PDCD1, EVI2B,
LCK, CARMIL2, RPL32P1, TRGV10, RASSF5, GZMK, AKAP19, CD93, DAPP1, SLC15A3, CD3E, CCR5, OAS2, TSPAN32, UBE2J1, SELP, IGKV1D-39, DOCK10, ARHGDIB, IGHV3-30, RP11-34E5.4, HLA-DMA, DDR2, TRPM2, ADAMDEC1,
PDGFRA, NXPH1, TIPE2, ABCA8, TRBV7-3, PIK3CG, OR2I1, CD7, IGHM, RP11-402J7.2, SLC40A1, MAP3K5, SH2D1A, PLEK, LILRB4, TYMP, DOCK8, FCRL6, PREX1, CIITA, GBP4, C3, CMTM6, EVL, TRBC2,
AC013264.1, MPL, CD244, FGD3, CLEC10A, IGHG3, STAB1, CELF2, PTCRA, RP11-452J6.2, MNDA, PDGFRB, CERKL, TRBJ1-4, SASH3, BANK1, IFNGR1, GSAP, TNFSF8, ITGB7, FAR2, SERPING1, P2RX1, RP11-142C4.5, RP11-402P6.9,
FHL5, CCNHP1, CTSG, CD74, ABCD2, GLYATL1P1, CCR7, CXorf65, NRROS, RP11-368M16.6, PTGER4, IGHV1-3, TM6SF1, LTB, TMEM170B, RP1-261D10.1, HGF, CXCR4, INPP5D, HLA-DOB, RTP4, BATF2, LTA, C11orf21, IGKV1-12,
SNX20, IGHV1OR15-9, GP1BA, LRRC8C, NAT8B, RP11-707G14.8, FGFR1OP2, AGAP2, SIPA1, CYTIP, KCNT2, NCF1B, RGS18, TMSB4X, CCL4, LINC02694, IGSF10, WDFY4, PROK2, TOMM20P2, RP11-435I10.3, GAPT, SLC35D3, TREML1, CXCR6,
FLI1, NOTCH1, TRGV6, HLA-DRB1, CLEC1B, GP9, PPBP, TMEM176A, MS4A1, GBP7, IGKV6-21, PF4, IL17RA, LY6G6F, RP11-122L4.2, OR14L1, TRAV8-5, B2M, IGKV3-20, ICAM3, RP4-620F22.3, IGKV3-11, PDLIM1P1, SPDYE4, CRYGD
